Organism: Homo sapiens
Source: Gene Ontology annotations
Aspect: biological process
Evidence codes: IMP mutant phenotype

Genes annotated directly (1):
- CAV3 (caveolin 3): acts upstream of or within, IMP PMID:20472890

GO term: regulation of signal transduction by receptor internalization
Any process that modulates the frequency, rate or extent of signal transduction by the movement of a signaling receptor from the plasma membrane to the inside of the cell. Receptor internalization can have a positive or negative effect on a signaling pathway.
Identifier: GO:0038009
Synonyms: regulation of signaling pathway by receptor endocytosis
Parent terms: is a regulation of signal transduction; is a receptor internalization
